Factor: ZNF350 (zinc finger protein 350)
Species: Homo sapiens
Database: ChIP-Atlas target genes
Method: ChIP-seq peaks within 1 kb of the transcription start site, averaged over public experiments; at most 1,000 genes are listed

Genes ranked by mean peak score (1000):
UIMC1, NPAS4, TMED1, MAGI3, NABP2, SLC43A2, DBF4B, XKR7, TBX3, IQSEC3, NGDN, DDX5, CSGALNACT1, INSM2, GOLGB1, KHSRP, MED23, TMEM60, PHTF2, ZNF783, NANP, MTF2, TNRC6B, PEX3, ADAT2,
NUF2, DUSP7, HLCS, DMXL1, POLR2J3, CNPY3, HTR5A, CASC3, RAB37, STX16, ABCC6, MTRNR2L2, MRPL44, DTD2, NME1-NME2, NME1, LAS1L, SF3A3, DCP1A, MCM3, STAT3, IPO4, MAP3K7, SRSF1, CDK19,
PHF14, SEC22C, CRADD, ZNF571, ZNF540, NRL, DCAF11, SS18L2, WDR36, ZBTB5, SCFD1, RAB5B, NFYC, SLC38A2, POLR3E, CFAP20, KDM3A, CHD4, NEDD9, LTN1, EEIG2, CHGB, ZBTB45, RBM45, SF3B6,
FAM228B, RWDD1, STX18, STPG1, NIPAL3, SNRPB, PIP4P1, PLEKHM3, LRP6, IRF9, CPPED1, SCAND1, RMND1, DCPH1, NDUFAF5, ESF1, AURKAIP1, TMEM242, DDX18, ZCCHC4, CELSR3, NDUFS7, TLX3, VTA1, NMBR,
NF2, ITGB3BP, EFCAB7, ZNF875, ZC3H6, RTF2, GTF3C3, LRP10, USP30, TACO1, IFT27, AMD1, RAB4B, MTRNR2L8, RPS7, AARS2, MTIF2, METTL13, RPL27, CCDC88A, SUPT7L, SLC4A1AP, IST1, NOL7, TRIP4,
ZNF443, SNRPB2, PSMF1, FBXO32, HNRNPH2, FAM227B, DTWD1, USPL1, HMGB1, MOB4, ZNF91, MDC1, GOSR2, DRG2, RPS20, BRWD1, ZNF165, ZNF292, DPY19L4, GTPBP3, ZNF337, TIGD1, EIF4E2, HINT3, CDK5RAP1,
NEURL2, CTSA, EAPP, CSTF1, AURKA, WTAP, SOD2, RBM28, RPS3A, GOLGA3, KCTD9, CDCA2, ZMPSTE24, SLC33A1, CPLX2, DYNLT2, ERMARD, RPS15A, TUT1, GSN, STAT6, RPL37, TRMT112, PRDX5, COMMD2,
ATR, GTF2H4, RABGGTA, ZC3H15, CCNI, NUP54, HMGCS1, MRPS31, INTS12, GSTCD, FAM76B, CEP57, HEATR5A, CDC73, CCDC59, PIKFYVE, CRLS1, DDX1, SLC7A6OS, PRMT7, KATNA1, KCTD5, ALKBH3, COPS4, EIF1AD,
BRMS1L, BANF1, SPAG16, STAM2, SSBP1, NLK, TDP2, RBBP5, ACOT13, ACTR3, COX16, GTF2H2C_2, CDIP1, MIA2, ARL17B, ARL17A, ZNF718, STAT1, CASP8AP2, GOLGA5, GBA1, PAXBP1, DHX8, HSPE1-MOB4, HSPE1,
HSPD1, PSMD3, USP40, COPS8, AAR2, REXO4, SLC39A9, ERH, RRN3, TMEM230, RSPH3, H4C12, CRBN, MSANTD4, ZSCAN30, NCOA3, MYH7B, GSS, GSPT1, RBM42, GOLPH3L, ALG10B, IDH3B, FANCL, MRPS23,
ZNF335, NOL11, DROSHA, C5orf22, TINF2, UGGT1, EFTUD2, DNAAF19, DPP8, MAGOHB, ZNF408, GLRA1, ARHGAP1, WDR11, SNX17, KDM1A, EIF2B4, SLC25A21, CMTR2, HEMK2, ZCCHC3, STK4, HECTD1, ANP32E, PRR14,
ARL6IP1, MTFR2, PSMA1, NUBP1, NDUFB3, HYCC2, MRM3, L1CAM, GLOD4, DHX40, C6orf89, TRMO, OPA1, PWWP2A, SACK1D, WDR89, C17orf75, RLN2, BCL2L2-PABPN1, BCL2L2, RBSN, PPP1R11, ZNF549, ZNF451, RAB5IF,
CIC, HEXA, DMAC2, ATP5F1B, TRMT61B, DR1, CACNB3, UBFD1, NUS1, EARS2, TMEM186, PMM2, TMA16, MTHFD2L, ALKBH7, PSMD9, HPD, DHRS4, RFX1, EIF2D, PPIL1, HNRNPC, ZNF184, AP3S2, DSTYK,
DCAF10, SF3B5, FRA10AC1, LTV1, HBS1L, G2E3, CCNG2, ABT1, LDAH, SLX1B, SLX1A, BOLA2B, BOLA2, MRPL45, KANSL3, UCHL5, RO60, TEFM, GTF2H2C, MTERF1, ZNF23, CEP162, MRPL3, FITM2, SEC23B,
METTL9, FASTKD1, PPP4R3B, PAFAH2, ZNF790, CWC25, MFAP3, GINS1, FAM114A2, TMEM101, PRMT5, IFI44L, GPN1, CCDC121, PNPT1, ATF7-NPFF, ATF7, KRR1, DMAP1, ZNG1A, GOPC, ZSCAN12, TATDN3, NSL1, BOLA2-SMG1P6,
SMIM26, BMS1, NBPF1, CDKN2AIP, ATG16L1, KIFC1, LRRC59, PKP4, CCDC148, UBE2Q1, TRPC4AP, TRMT6, RBL1, MCM8, EDEM2, PSMA6, FOXN2, SLC35A3, PIK3R3, HINT2, LAMP1, TMEM41A, USP32, SLC71A1, ARHGEF9,
ZNF764, SECISBP2L, PROSER3, HSPB6, GTF2H2, CTNNBL1, ARHGEF12, RDH14, SRFBP1, WDPCP, TRAK2, STRADB, PLD3, MDH1, C19orf47, CCAR2, TVP23B, ZNF799, ZNF529, IFT38, ZKSCAN2, WASHC2A, PPIL4, NDUFS3, KBTBD4,
TTC4, FAM133B, NABP1, EHBP1, COMMD1, CHD8, C2CD5, ZNF350, ZNF391, NHLRC1, MNAT1, TOX4, RAB2B, HDAC4, MBIP, ERLEC1, ASB3, WFDC3, MMADHC, DNTTIP1, PCNX4, MRPL58, TTC23, CYP2R1, WDR35,
EVI5L, POLR2C, ZFP14, UBE2Z, PTPN4, HIBCH, FBXO33, WDR74, SIRT2, NFKBIB, C7orf25, ZNF501, KAT5, NME7, MFF, BLZF1, NUDT15, GFI1B, TMBIM6, WASHC2C, MRPS18C, HELQ, TMEM208, SOS1, SAR1B,
FBXL9P, FRG1, C14orf119, ACIN1, ACYP2, STAT2, SEC23A, NOL10, MRPL40, MMUT, HIRA, COPS7A, CENPQ, PGRMC2, TSN, SFSWAP, LRCH4, GORASP2, FBXO24, ZFAND4, PIPOX, HSPA2, DDX19B, CHFR, NET1,
MARCHF7, PRKAR1A, PRKN, PACRG, ROMO1, NFS1, ZNF461, YARS1, TUBE1, TRMT11, S100PBP, FAM229B, ALG10, ZNF26, TFPT, SMARCD2, PRPF31, FANCD2, TANK, PIGF, EIF4A3, CRIPT, KPNB1, USP15, KMT2D,
CENPW, RLN1, CCDC150, ARL14EP, TIMM22, ISOC1, ESCO1, TAB1, GCFC2, DUS2, DDX28, BLOC1S5, TSC1, EIF2S2, DNAJC10, CFL2, SNRPE, MEMO1, COX18, COPS7B, ASXL1, PMS1, ORMDL1, ZNF493, PKM,
DHRS4L2, ZNF76, PTRHD1, POLE4, CENPO, PEX39, ZNF383, SRP54, COG2, RPL23, TM9SF1, SH2B1, NBN, COQ9, CIAPIN1, MRPS33, H4C11, DPH1, CRNKL1, CFAP61, VAMP1, TOR1AIP1, GBF1, ANKRD54, PHOSPHO2,
PCNA, PALB2, NOB1, DCTN5, CFAP210, RPS15, MRPL16, CCT4, TTC32, RPS6, G6PC3, TCERG1, BAZ2A, SLC44A1, METTL18, FIRRM, AGPS, ZNF565, ZNF146, LMAN2, AATF, SLC39A3, OXA1L, EXOC6B, DNAJC25-GNG10,
DNAJC25, DCP1B, TOP3B, SACM1L, NUFIP2, RTTN, E2F6, SDR39U1, MDP1, DBI, DARS1, C2orf76, TXNIP, SLC24A1, RANBP2, INTS14, HERC5, BUD13, BIRC6, ETFDH, C4orf46, ARSB, TTLL4, THAP6, RIN1,
C10orf88, ANKAR, KDM8, CNTRL, PFDN4, EIF3CL, EIF3C, ANGEL2, METTL8, DCAF17, CFAP298-TCP10L, CFAP298, SCAF11, RPL31, EPRS1, WWOX, HDAC2, ZNF286A, LUC7L, CYP20A1, BIRC2, ABCF1, SNRPD1, RFC1, DIAPH1,
CEBPZ, EXOSC9, CCDC107, BLOC1S6, RUSF1, KPNA5, TUFM, PABPN1, LEMD3, MXD1, LOC110384692, C4B_2, C4B, C4A, SLC30A6, SEC31A, NUDT7, NOC3L, ERCC5, SAMD4B, CTR9, APMAP, ATP5MC3, VRK2, TCF3,
PPIP5K2, HPS5, GTF2H1, GOT2, GIN1, SDHAF3, RPS24, CALM2, TOMM22, TMEM222, PPIL3, NIP7, NIF3L1, LONP2, COG8, C19orf53, AQR, ABCC11, ZKSCAN8, UNC50, HIKESHI, COA5, COMMD4, CCNC, ANKRD36C,
PARP2, TPRKB, SRP9, RBM18, POLR3D, MRRF, ARB2A, CENPN, ZNG1B, SNX5, MGME1, DNAH14, ZSCAN9, ZNF417, CDIPT, ZRANB3, R3HDM1, LRIF1, SGF29, RBM12, PSMD14, HAUS4, CPNE1, ZNF700, ZDHHC6,
VTI1A, SLC25A36, PPP2R1A, PSMD12, ZNF2, CCNL1, ZNF133, CYCS, TPR, ODR4, MRPL52, GTF2H3, EIF2B1, TTC17, TRAPPC6B, TNFRSF21, SAYSD1, P4HA1, MZT1, BORA, TBC1D32, NRBF2, H4C15, H4C14, ADAT1,
SPRYD7, MRPL53, HUS1, H1-2, EXOC2, COQ8A, ZFP1, RPGRIP1L, RBBP9, FTO, TOMM34, DYNLRB2, MITD1, PIGO, ENDOV, BARHL1, UBE3B, TMEM217, TBC1D22B, SPNS1, KBTBD7, NUP153, MRPL21, MAPK14, IGHMBP2,
RIF1, PLS1, IKZF3, IARS1, ZNF189, SELENOH, PRRC2B, MRPL50, MAGOH, ARHGEF1, ZNF420, KBTBD6, API5, GINS3, COG7, VPS33A, THADA, KIAA1586, RNF43, RNASEH1, PANK3, NAT10, ZNF761, ZNF219, GSTA4,
ZNF599, RPL37A, POLR1B, ZNF766, POLR3F, TSLIG3B, DZANK1, C12orf57, AK2, RMDN2, SGO2, RET, EXD2, ALG1, STARD3NL, FBXO8, FAM177A1, DHDDS, CEP44, TIGD6, MIPOL1, HMGXB3, SRSF11, LRRC40, TOB2,
RSRC1, NAGK, KANSL1, ERCC6L2, CLEC16A, TFB1M, SMPDL3A, RALGAPA2, NUDCD3, TSLIG2, C18orf21, SMG7, SMARCAL1, PSMB5, CCDC66, RIMOC1, WASHC5, RPS29, NSMCE2, CCNT1, RPS3, PCBP2, FAM120B, ERLIN2, ATG101,
UNK, DDX46, CDK4, ZSCAN26, YWHAB, TTI1, TRAF6, RPRD1B, RAG1, MRPL39, UTP3, TEX10, SERINC3, POT1, PMPCB, BPHL, CLTC, NRSN2, ITFG2, ERI1, SEC62, RNF149, ZNF260, UFL1, RIOK1,
CAGE1, ASNS, GTPBP10, ZNF268, SLC25A32, DCAF13, CITED2, LAMTOR5, CDC25C, TRMT5, SLC38A6, RPIA, PREPL, H2BC21, H2AC20, EFCAB13, CAMKMT, ZNF107, WDR27, UBXN4, THTPA, STAU1, PA2G4, KDM4A, C6orf120,
UQCC6, UBOX5, FASTKD5, TEX19, RRP15, EIF2B3, TAF1B, SPHK2, RPL18, DCTN1, CEP350, TIPARP, VWA7, PCTP, RPS14, RAF1, RAD50, NUP107, MRPL48, IFTAP, ZNF780B, FNIP1, DELE1, ATP5F1E, ZNF322,
IFT70A, TRIB3, H2BC17, H2AC17, CENPF, PDAP1, DDX19A, COA6, BUD31, ZNF846, RPA2, PNN, NFE2L2, MANBAL, ELMOD2, SLC35B4, MAN2C1, CBX1, BECN1, USP42, SULT1A4, SULT1A3, SLC45A4, RPL5, RBMS1,
POLR1H, NAA20, CEP120, SRCAP, NFIA, METTL2A, LOC730183, GMCL1, ATP5MC2, POLR3G, MBLAC2, ERCC1, ZNF613, YTHDF2, UGP2, PDXP, H4C3, AP3B1, NMT1, DYNC2I1, DCAKD, ATAD2B, AIG1, GFM1, SEC14L1,
PDRG1, LANCL1, IMP4, CPS1, VMA22, ZNF570, ZNF569, ZNF530, STEAP2, PSMD7, PSMD6, HYKK, FUS, CGRRF1, PDCL3, MTMR2, TXNDC9, TP53I3, THUMPD1, MSL2, MBTPS2, FAM111A, EIF5B, CMSS1, ATIC
